# HLA-A specific inhibitory MHC class I receptor activity

Organism: Mus musculus
Source: Gene Ontology annotations
Aspect: molecular function
Evidence codes: ISO sequence orthology

Combining with a MHC class I molecule of the HLA-A subclass to mediate signaling that inhibits activation of a lymphocyte.

Genes annotated directly (1):
- Pirb (paired Ig-like receptor B): enables, ISO

Identifier: GO:0030107
Parent terms: is a inhibitory MHC class I receptor activity
